# GSM1

Organism: Homo sapiens
Source: Probes & Drugs

Targets (14):
- APH1B (aph-1B gamma-secretase subunit): cellular pActivity 6.89
- HRH2 (histamine receptor H2): biochemical pActivity 6.01
- PSEN2 (presenilin 2): cellular pActivity 6.89
- APH1A (aph-1A gamma-secretase subunit): cellular pActivity 6.89
- PSEN1 (presenilin 1): biochemical pActivity 7.51
- APP (amyloid beta precursor protein): biochemical pActivity 7.2; cellular pActivity 7.2
- KCNH2 (potassium voltage-gated channel subfamily H member 2): cellular pActivity 5.22
- SLC6A3 (solute carrier family 6 member 3): biochemical pActivity 6.27
- NCSTN (nicastrin): cellular pActivity 6.89
- PSENEN (presenilin enhancer, gamma-secretase subunit): cellular pActivity 6.89
- SCN2B (sodium voltage-gated channel beta subunit 2): biochemical pActivity 6.0
- TMEM97 (transmembrane protein 97): biochemical pActivity 6.05
- SLC6A4 (solute carrier family 6 member 4): biochemical pActivity 7.62
- SLC6A2 (solute carrier family 6 member 2): biochemical pActivity 6.09
